Disease: non-syndromic X-linked intellectual disability 104
Species: Homo sapiens
Database: Alliance of Genome Resources disease annotations
Description: A non-syndromic X-linked intellectual disability characterized by global developmental delay, mild to severe intellectual disability with variable seizures, poor or absent speech, and behavioral problems in males that has material basis in hemizygous mutation in the FRMPD4 gene on chromosome Xp22.2.
Identifier: DOID:0112018
Synonyms: INTELLECTUAL DISABILITY, X-LINKED 104; MRX104; XLID104; X-linked intellectual developmental disorder 104; X-linked mental retardation 104
Parent terms: is a non-syndromic X-linked intellectual disability; is a X-linked recessive disease
Evidence codes: IAGP association of genotype and phenotype

Associated genes (1):
- FRMPD4 (FERM and PDZ domain containing 4): implicated, IAGP
